N-terminal protein N-methyltransferase activity
Drosophila melanogaster, Gene Ontology annotations

Catalysis of the transfer of a methyl group from S-adenosyl-L-methionine (AdoMet) to the alpha-amino group of the N-terminal amino or imino acid residue of a protein substrate. For example, yeast Tae1p and mammalian family member METTL11A preferentially modify the N-terminal residue of substrates with the N-terminal sequence X-Pro-Lys, where X can be Pro, Ala, or Ser.

Identifier: GO:0071885
Parent terms: is a protein methyltransferase activity; is a S-adenosylmethionine-dependent methyltransferase activity
Aspect: molecular function
Evidence codes: IBA biological aspect of ancestor; IDA direct assay; IEA electronic annotation

Genes annotated directly (1):
- Ntmt (N-terminal methyltransferase): enables, IDA PMID:22053083; IEA; IBA
